D-type glycerophospholipase activity
Mus musculus, Gene Ontology annotations

A glycerophospholipase activity that cleaves the second phosphodiester bond between the phosphate and phospholipid, releasing a phosphatidic acid.

Identifier: GO:0004630
Synonyms: D-type phospholipase activity; phospholipase D activity
Parent terms: is a glycerophospholipase activity; is a phosphoric diester hydrolase activity
Child terms with annotated genes: GPI anchor phospholipase D activity (1); cardiolipin phospholipase D activity (1); N-acylphosphatidylethanolamine-specific phospholipase D activity (1)
Aspect: molecular function
Evidence codes: EXP inferred from experiment; IBA biological aspect of ancestor; IDA direct assay; IEA electronic annotation; ISO sequence orthology; ISS sequence or structural similarity; TAS traceable author statement

Genes annotated directly (8):
- Enpp2 (ectonucleotide pyrophosphatase/phosphodiesterase 2): enables, IEA; ISS; ISO
- Gpld1 (glycosylphosphatidylinositol specific phospholipase D1): enables, ISO
- Hmox1 (heme oxygenase 1): enables, ISO
- Pld1 (phospholipase D1): enables, EXP PMID:9395408; TAS; IEA; IBA; 1 more
- Pld2 (phospholipase D2): enables, IDA PMID:21085684; TAS; IEA; IBA; 1 more
- Pld3 (phospholipase D family member 3): enables, TAS; ISS PMID:9804947
- Pld4 (phospholipase D family member 4): enables, TAS
- Pld6 (phospholipase D family member 6): enables, TAS; IEA

Shown not to apply (2):
- Pld3 : enables, IDA PMID:9813063
- Pld4 : enables, IDA PMID:21085684

Further genes annotated to more specific terms (1):
- Napepld (N-acyl phosphatidylethanolamine phospholipase D)
